Organism: Canis lupus familiaris
Source: Gene Ontology annotations
Aspect: molecular function
Evidence codes: IEA electronic annotation

Genes annotated directly (1):
- GGT5 (gamma-glutamyltransferase 5): enables, IEA

GO term: leukotriene-C(4) hydrolase activity
Catalysis of the reaction leukotriene C(4) + H2O= leukotriene D(4) + L-glutamate.
Identifier: GO:0002951
Parent terms: is a omega peptidase activity
